Organism: Saccharomyces cerevisiae S288C
Source: Saccharomyces Genome Database phenotype annotations

Genes whose perturbation gives this phenotype (1):
- PTR3 (Ptr3p): null, classical genetics PMID:9701822

Phenotype: resistance to chemicals: increased (L-ethionine)
Parent terms: is a resistance to chemicals: increased
